Gene list: PIK3R1
Species: Homo sapiens
Database: Harmonizome dataset Pathway Commons Protein-Protein Interactions
Description: phosphoinositide-3-kinase, regulatory subunit 1 (alpha). Phosphatidylinositol 3-kinase phosphorylates the inositol ring of phosphatidylinositol at the 3-prime position. The enzyme comprises a 110 kD catalytic subunit and a regulatory subunit of either 85, 55, or 50 kD. This gene encodes the 85 kD regulatory subunit. Phosphatidylinositol 3-kinase plays an important role in the metabolic actions of insulin, and a mutation in this gene has been associated with insulin resistance. Alternative splicing of this gene results in four transcript variants encoding different isoforms. [provided by RefSeq, Jun 2011] (NCBI Entrez Gene Database, 5295)
Link: http://www.ncbi.nlm.nih.gov/gene/5295
Set type: interacting protein
Association: protein-protein associations from low-throughput or high-throughput protein-protein interaction data
Measurement: association by data aggregation

Genes (1387):
MRPS34 DLGAP1 CALM1 RALB MAPK1 SDF4 EPHB2 SMC3 NSF SIGMAR1 NAGLU ABL2 YKT6 SLC25A33 CSNK2A2 FERMT1 DHX30 UBR4 ELMO3 IL7R ARFGEF1 JAK3 FGR SWAP70 SDC1
TUBA4A RAB5B DYNC1H1 DHX15 RHEB PTPN1 HAUS3 CHEK1 RAF1 CSNK2A1 CBL TTBK2 PCBP2 HNRNPC ATP6V1A STX4 PIK3R4 ITGB3 USE1 HRAS PDGFRB SACM1L EPB41L5 HNRNPA1L2 CSF1R
VTI1A ATP6V0D1 PPP1CB IQGAP1 TRPV1 ATG5 RAB13 RHOG MST1R RPL13 CYTH1 EPS8L2 UBASH3B TELO2 TPX2 PLEKHG3 CHMP2A RADIL RPS6KA5 SELPLG CSDE1 ARL6IP1 CXCL2 TRRAP ANXA6
NKRF CAST GOSR1 PRKAG1 POLR1B CYP4A11 OXSR1 AIRE MRPS18B EHD1 CPSF6 SH2D3A ARL2 CDH1 ITPK1 ANXA9 ADRM1 FGF10 SNX3 FGD3 CDK4 GNAI1 FLT4 WIPF3 FNBP1L
VPS51 PDCD4 MYO16 ROCK1 MYO18A HNRNPH2 CNN2 ERAS MYO10 SEC61A1 EXOC5 BRPF3 IGF1R BRD4 RAB35 H2AC20 PHB2 S100A10 H2AC4 DLGAP4 KIFC1 HNRNPR ROR1 NTN4 WASHC5
PFN1 LPAR3 ARCN1 TLR2 SHANK3 OSBPL11 VRK1 TAB1 MAPK7 RPS6KA4 TOM1 ARHGAP32 H2AC12 GRAP2 HUNK RAB2A HNRNPA0 LAT ERBB3 TPI1 PHB1 PLEKHA1 KRAS SH3BP1 DLG1
STAT3 FER SMAD2 OSBPL3 VAV1 KRT33A ABRAXAS2 PLEK2 STX5 ANGPT4 MYL6 HOOK2 GOLIM4 EFNB3 ANXA4 RAB17 GOLPH3 MAPKAPK3 FCGR2A SEC61G ANXA2 GNB2 IL1RAP ARHGAP1 CD7
DYNLRB1 TSC1 CYTH3 IRS4 IGHG1 ANXA7 LPAR1 WASF1 ERBB2 FAS PPM1B RANBP17 YWHAH ANXA5 COPB1 PDPK1 H1-6 RUVBL2 FGF2 VPS29 PLCG2 AHNAK CD247 WDFY1 HSPD1
ARL15 NAPG BICRA H2BC18 VAMP7 TAF15 RPS18 GPRC5A DAG1 HSPB1 TUBB MAP2K1 TTR CSRP1 SHD NTRK2 XPO7 NF2 HCFC1 ATP6V1G1 APC H2BC13 RBMX POTEKP SEPTIN10
SNX13 RB1 ARPC1A PRKCZ RPLP1 FGF16 MYLK SEL1L CEP43 TUBB4A TIRAP RMND1 VPS26A AP3S1 EXTL3 ITGA6 MAPRE1 ARF1 SOCS7 LMO7 INS PHLDA2 SLC23A1 IGKC CDC42
VEGFC LAT2 CDK11A RAP1A ARPC3 PLEKHA7 IL2RB CHRNA7 STAT5A DUSP3 H2AC19 DDX17 RELA ASAP3 IGHG3 GOPC SH3KBP1 MET FRMPD3 SMC2 CXCL12 GAREM1 STX12 IL3 PTPN6
TUBA1A VAMP8 GSK3B CLN5 RHOB CASS4 BCAP29 SOCS6 ARL1 IGLC1 NELFB SCARB2 ARPC5 WIPF2 WDFY3 ATP1A3 TNFSF10 RPS10 KLC4 SIRPA FGF18 RABL3 RPS6KB1 SPEN TLN2
PSTPIP2 DIDO1 SEC31A RAB9A SEPTIN8 ARHGEF4 H2BC9 VPS18 PTK2 TBC1D1 NF1 BNIP1 SNX4 TUFM ACTR2 PTCD3 EIF2B1 EPX UNC5B VPS28 IGHG4 PITPNM1 EP300 FLNC EFNB2
CNOT1 LPAR2 HNRNPF EPN1 WBP11 CANX ZW10 GM2A CCND1 PLEKHA5 EXOC1 IGHD STX7 NPHS1 ELP1 NEK6 FBL LAMP2 ARHGEF10L USP8 PTPN11 DOCK5 IFNG HNRNPH1 PSEN1
IL13 NRBP1 UCHL3 CHAF1A DTNBP1 BABAM2 EIF2B2 RAPGEF1 TUB NIBAN2 MOV10 ALK WASF3 ZAP70 NPHS2 CTNNA1 FES HNRNPA3 RAP2B CIB1 GRTP1 PDCD6IP TGDS CDK5 ALOX5
GNAQ SNX12 NUP85 AP2B1 WASF2 HNRNPAB ACSF2 H2AJ RAB5A NRG1 SCG2 PABPN1 PPT1 GNB4 SEPTIN14 ACTB TEC RXRA PPP5C AFDN ARL8B CPNE1 ZMYM2 YWHAB GHR
VEGFD KLC2 RHOT2 NRG2 RAB18 SYNJ2 SEC16A KL SDC2 TXK ARFGEF2 CHMP5 BLOC1S6 MOB1B NAAA ARHGAP17 RBX1 YIF1A NCKIPSD SYNJ1 IQGAP3 ODR4 CLTA HNRNPDL TLN1
CDC27 PDCD6 SLAIN2 FGF20 BLOC1S1 GABRA3 FGF7 RAB25 RAB33B RPS4X ARHGAP8 NFKBIA MRPS27 BAIAP2 HNRNPD GBF1 BAZ1A SDC4 USP9Y ITGAV TPSAB1 STX18 ITSN1 EPHB3 COPE
DNM3 SOCS1 CD22 VAV2 CD79A NTN1 FLNB DLGAP2 PEBP1 CMIP PIN1 YBX3 ARAF FGF8 FLII ATP6V0C BCAP31 PLEKHF2 H2BC14 H2BC7 FGF19 B2M MARK2 ARF6 ATP6V1D
DAB2IP RAB1A RPL22 FYN IL5 IGF1 LANCL1 MS4A2 CXCR4 NCSTN IL6ST H2BC5 MCCC2 CLCN7 GAPVD1 CPLX1 SPINDOC NGFR EIF2D PLEC ATP1A1 ANXA1 CDC5L AP1G1 EXOC3
GALC PGAM5 H2AC7 RAB14 URGCP ARHGAP12 WDR6 STK38 TBL1XR1 TGFBR1 EPS15L1 BCR SNRPD3 RALA KIT GNB1 IGKV4-1 CNTRL SLC9A2 SCYL1 STAT6 PDGFB PTGES3 SPECC1L ABCG5
AP1S1 SNTB2 ACTG1 RAB3GAP1 AGK PLA2G4B ABL1 RAB21 FGFR1OP2 MRPL12 RPS5 BLNK MON2 ADAM10 DOCK6 RHOF SOS2 DGKK MAP2K3 CHP1 FLT3 IGHE ARHGAP18 WDR44 AP3B1
TAOK1 EDC4 MAPK8IP3 SCAMP4 GOLPH3L STAMBPL1 TFRC ANXA3 GRIPAP1 SH3PXD2A TTC19 GLYR1 LCK RANBP1 GAREM2 STARD10 HBEGF STAG1 VPS45 GIT1 H2BC3 ECT2 AP1M2 TRAT1 NPM1
MATR3 YBX1 CSF2RA IGF2BP1 RAC1 GOLT1B MAD2L1 HLA-B CSDC2 FLACC1 LRBA STON2 SFT2D3 KDR WAS PRKAB1 LGMN UBC CHD4 COPB2 PDS5A SHB HSPA5 MME PTPN9
PICK1 PTP4A1 ZWILCH RABL6 NEDD1 CKB MRPS26 CTNND1 LRPPRC FGF1 PITPNA ATXN2L LTK KIRREL1 KIF1A PTK2B GOLGA7 FGFR1 ATP6V1E1 ELK3 ERLIN2 COMMD3 ARAP3 STAT5B GNAS
CSF2RB DAPP1 ECSIT VAC14 CDC42BPB RAB19 PSAP MYO1D IL2 VPS33A PPP2CA VPS25 SNX14 FCER1G PIK3C2B CCL14 FLOT1 LGR5 NTNG2 MYH10 MRPS23 CD5 TUBA1B EIF2B3 H2BC12
GBA1 DNM1 RPS12 SUV39H2 DLGAP3 UBASH3A NTRK1 RTRAF RACK1 DLX4 NECTIN3 CDC37 VAPB MED28 CD4 EEF1D AGO2 RAB5C MIF FGFR3 ACTBL2 FLNA RRAS2 KIF5B TTI1
HDAC1 IGF2BP3 ASAH1 DOCK3 PRKDC GFRA1 ANAPC7 MVB12A SEPTIN11 ARHGEF26 ADAP1 KIF11 AIDA ARL8A CD3E MTOR HSP90AB1 SMC1A HIP1 GOSR2 IGKV1-5 ARHGAP20 RASL11A DDX3Y GNG2
PLEKHA2 ARL5A HNRNPH3 VAMP3 MRPS28 LAPTM4B FGF6 FGF23 STEAP3 GSPT1 SYN1 ANKRD11 EZR TBC1D15 PLCG1 PHLDA1 JAK2 YWHAE SIRT1 JUP SAR1A H2BC11 H2BC17 TMED10 PLA2G4A
EHD4 VPS35 SNX2 EPS8 VIPAS39 SCFD1 CCDC50 MYCBP ARAP1 GTPBP1 ILF2 CALR HTT INPP4A OSBPL10 TULP4 RAB8A CTLA4 YWHAZ IL4 IL12RB1 NGF HCK HDAC3 TJP1
IFNAR1 PABPC1 GAA USH1C TAP1 IRS1 BLK TAOK3 TSG101 MYO7B DOCK1 TUBA1C SLC25A6 SPTBN1 FUS BET1 MEPE ARHGEF1 DGKQ TUBG1 FGFR2 TGOLN2 COPZ1 CYFIP2 NCK1
PACSIN2 IGLC3 YES1 TBC1D17 RAE1 RBCK1 PPP1R9B ITGB4 RAB43 CHMP1B DAB2 CRKL RAB7A IL12B EXOC4 PRKAA1 MAP4 PLIN3 PPM1A PPFIA3 EEF1A1P5 BIN1 GRB10 IRF9 RTN3
SNX5 CHD3 TLR3 RAN NUP50 TIE1 KNTC1 EPS8L3 RET EXOC2 PCCB RRAS ARPC2 CD3G XRN2 MYO1C PHACTR2 NCKAP1 ATG3 SNX18 SH2D5 HGF ATP6V1C1 AGO1 RBBP6
RAB3GAP2 NKIRAS2 STARD5 KIF20B STX17 HNRNPK AP3D1 EEF1A1 TUBB4B BMP2K DNAJA2 ZDHHC17 RCN2 ANKFY1 ACOT11 SEC22B IGF2BP2 CLPX NCK2 KITLG RASA1 ZFPL1 PON2 ANXA11 GAB2
SLC25A3 RPS11 TNFAIP8 SELENBP1 CNPY3 IGLC2 TMED1 AP2M1 HAX1 WASHC2A CD2AP SYNE2 NEU1 TYK2 HOOK1 ELMO2 RANGAP1 TGFBR2 VPS11 HACD3 UPF1 PRKRA HRNR RAB23 CTSA
LYN VPS4A LGALS3BP H2BC12L STK39 EIF2B4 MYRIP ARHGAP35 P4HA1 GAB1 CUL3 PALM2AKAP2 RAB6A KLB PDGFC GRB7 ZC4H2 CHMP1A ERLIN1 MAP1S TJP2 PRAF2 RABAC1 LRRK1 KIR2DL1
PPP2R2A AKT1S1 PABPC4 CSNK1A1 DNM2 TRIM28 ITK RAP1GDS1 CLPB STARD7 LIN7C DOCK4 CAD H2BC26 BLOC1S5 VAV3 ADAR DNM1L MAP2K4 GTF2H1 TRIM21 XPOT RINT1 ANGPT2 TFG
STXBP2 CFL1 ADAM12 AKT3 SEC23A PTPRJ LRCH4 STX16 EXOC8 CLASP2 RIC8A SYNM FAU LRRFIP1 ANGPT1 GIGYF2 DCTN3 PDGFA CPNE3 FOXH1 IGHM COPG1 ATG7 TPSB2 GNA11
CADPS2 SNAP29 DST EFS CD19 REPS1 MAPK13 INPP5D INPPL1 PTPRA SSTR2 STAM MVP CTSB SGK1 SH3GL2 RSU1 VTA1 DARS1 NR5A1 SNF8 KIF4A RCN1 NRAS FBXL2
AP3M1 PDZD8 ATM TXLNA HNRNPL SMPD1 TRAPPC5 RACGAP1 FGF22 TAGLN2 GNB3 APPL2 MAPK14 APOL5 PITPNB STAU1 AKT2 BRK1 SPTA1 DHX9 TM9SF1 MAPK3 WASHC4 WIPF1 AP2A2
FCGR1A MCM2 SCFD2 MRPS17 PMF1 VPS4B PIK3R2 GNAI2 ARHGEF11 TNK1 BTK SMC4 TBC1D9B PCTP EEF1A2 VEGFA TRAPPC4 PDS5B WLS RPS6KA3 SNX27 IGHG2 SNX8 RPLP0 VPS52
NEK9 TTYH2 CSNK1D MRPS22 RAB1B SEC61B SKAP2 H4C6 IL3RA SGMS1 PIK3CA NEFH ARFRP1 KHDRBS1 NFKB1 UNC93B1 AGAP2 TIAM1 CLTC ABI2 SH3GLB2 ELAVL1 UHRF1 PPP4R3A TRIM24
IL23R CDC23 CD86 AXL MASP1 DNAJA3 KIF2A RPS2 FGFR4 SLC25A5 SNX1 ILK ASAP1 FLT1 TUBB6 SNX9 KLC1 P4HA2 TSHR H2BC21 RUVBL1 MYO6 FGD4 HSP90AA1 AKAP6
ID4 SH3PXD2B IQGAP2 SMAD4 SEPTIN7 FYB1 SGK3 SYNJ2BP XPO4 IPCEF1 IGLC6 RSF1 MAPKAPK2 DYNC1LI2 SOS1 IST1 PXN PECAM1 UGCG DNAJA1 SLC25A13 SNX17 AR DCTN2 WDR77
EPHB4 MAGED1 SNAPIN SNAP23 IL23A EXPH5 ACAP2 RHOC RHOA CASK HIP1R COG3 H2BC15 SLC30A9 ESR1 VPS16 FGF5 PPP2R1B KRT36 VPS39 DUSP15 CD28 HNRNPA2B1 STAT1 BRCA1
PRKAR2A ARHGEF2 EXOC6 DOP1B RIMS1 DYNC1I2 TUBGCP2 VASP YWHAQ F11R CBLB USP9X NTNG1 VPS37B TGFBRAP1 STXBP3 SNPH TIMM50 ARF4 FKBP5 CISD2 AGER MAPK8 SCAMP2 MAGED2
HSPA1B ERGIC3 VAPA GDNF GNAI3 LAMP1 TBC1D4 ADAMTS2 MAP3K5 SKP1 MRPS14 MYOF HLA-A NAPA SYNCRIP EFNB1 SYK CDIPT PRKCD LAMTOR3 HNRNPA1 SHANK2 EIF2B5 CAB39 CTNNB1
ANK3 GADD45GIP1 ULK3 FGF9 FGD6 COG4 ABR BLOC1S4 FIG4 TOM1L1 FGF3 DLX2 PTPN18 ILKAP BLOC1S2 RUFY1 ERGIC2 CACYBP NTN3 ERRFI1 CTTN FRS2 GAB3 PHLDA3 CKAP5
LSG1 HOXA1 TP53BP2 NSMCE3 RPS6KA1 MAL CD80 MOSPD2 HSPG2 RAB10 EGFR ERH ACTN4 HLA-C AP2A1 TNFRSF1A CUX1 DDX3X SDC3 EPHB1 CENPV SRC TBC1D10B COG5 CSK
RABL2A HAUS1 DYNLL1 OSBPL8 CD79B CDH2 PTBP1 MAP4K5 H2AC6 PPP1CA INSR RPS24 SLC25A4 NBPF8 VPS13A IL4R NISCH LRP10 IFNGR1 VPS36 PTPN12 RPS3 PCID2 MAP2K2 SNX15
HNRNPUL1 SCAMP1 H1-1 CALU MAP4K3 NUDC FCGR3A FASLG SCP2 HCST PDGFD ERGIC1 H2AC25 RIF1 ATP6V1H FAM27E3 PIK3CB SSR1 RHOT1 DDX6 SLC24A1 MAP4K1 EPHA2 ALYREF PPP1R7
ATR RALY DNAJB11 H2AC14 ARPC4 SEPTIN2 CD40 GABBR1 FGF17 OSBP PLS1 IL1R1 AKT1 ERBB4 ZFYVE1 SFT2D2 PTPN4 TYRO3 IL5RA YWHAG PIK3CD AIFM1 RAP1B STX3 EPOR
EXOC7 GPRASP2 TRAPPC3 PDGFRA AKAP8L JAK1 RAB11B BCAR1 DOK1 HNRNPU PKN2 PDIA2 CRK RAB20 ASPSCR1 ACTR3 SEPTIN9 WASL ERBIN CHMP6 GRB2 IL2RA WASH2P MYH9 USO1
ABI1 FCER1A TAP2 BAZ1B EPB41L2 DIAPH1 DCC LCP2 IRS2 ATP6V1B2 APPL1 ILF3 PIK3AP1 EGF ZWINT PPP1CC PGF CYTH2 FANCA SH3GLB1 RAPGEF4 PXK EPS15 RPLP0P6 HGS
PSMB5 MRPS25 PLEKHH1 GDI2 SCAMP3 SHC1 IL2RG CDC42BPG SNX6 LDHB PIK3R3 DNMBP SNX7 TEK STOML2 CDC42SE2 ASAP2 CDK1 PCYOX1 SPC25 FGF4 ATP6V1C2 H2AC13 GSN KIF13A
TNIP1 RABEP1 TXLNG BCCIP STAMBP NCAPG DYNC1LI1 LEMD3 LIG3 RTCB VPS33B RIN1
